methyltransferase activity
Macaca mulatta, Gene Ontology annotations

Catalysis of the transfer of a methyl group to an acceptor molecule.

Identifier: GO:0008168
Parent terms: is a transferase activity, transferring one-carbon groups
Child terms with annotated genes: C-methyltransferase activity (6); N-methyltransferase activity (97); O-methyltransferase activity (25); S-methyltransferase activity (8); RNA methyltransferase activity (71); protein methyltransferase activity (93); S-adenosylmethionine-dependent methyltransferase activity (167); DNA-methyltransferase activity (5); 5,10-methylenetetrahydrofolate-dependent methyltransferase activity (1)
Aspect: molecular function
Evidence codes: IBA biological aspect of ancestor; IEA electronic annotation

Genes annotated directly (2):
- TMT1A (thiol methyltransferase 1A): enables, IBA
- TRMT11 (tRNA methyltransferase 11 homolog): enables, IEA; IBA

Genes annotated directly: enables, IEA (73):
DPH5 METTL17 METTL2A METTL4 PRMT2 FBLL1 INMT NSUN4 FTSJ3 SAMTOR DNMT3A MTR SUV39H1 NSUN7 METTL8 FAIM2 SETD7 HEMK1 UQCRH ALKBH8 LOC106995141 EHMT1 MRM3 TRMT13 MRM1
RRP8 NSUN3 METTL5 TRMT44 CMTR1 FBL PRMT7 MGMT TRMT10A NSUN5 NSUN6 COQ5 SMYD3 PRMT1 NOP2 LCMT1 SETDB1 TLK2 PRMT5 PNMT ASMTL NTMT1 METTL6 MEPCE BCDIN3D
TGS1 MRM2 NNMT BHMT2 DNMT1 DOT1L DNMT3B ZCCHC4 METTL15 EEF1AKMT2 NTMT2 CMTR2 SUV39H2 METTL16 TRDMT1 KMT5A EEF1AKMT1 NSUN2 FTSJ1 HEMK2 PRMT3 ASMT LCMT2

Further genes annotated to more specific terms (115):
A0A1D5RB22 A0A5F8AD37 ALG9 ANTKMT AS3MT ASH1L ATPSCKMT BUD23 CAMKMT CARM1 CARNMT1 COMT COMTD1 COQ3 CSKMT DCPH1 DIMT1 EEF1AKMT3 EEF2KMT EHMT2 EMG1 ETFBKMT EZH1 EZH2 F7BNB2
FBXO11 FDXACB1 GAMT GNMT HENMT1 HNMT HPD ICMT JARID2 KDM6B KMT2A KMT2B KMT2C KMT2D KMT5B KMT5C LOC114669849 LOC703857 LRTOMT METTL1 METTL13 METTL14 METTL18 METTL21A METTL21C
METTL22 METTL23 METTL25B METTL3 METTL9 NDUFAF5 NDUFAF7 NSD1 NSD2 NSD3 PCIF1 PCMT1 PCMTD1 PCMTD2 PEMT PRDM16 PRDM2 PRDM6 PRDM8 PRDM9 PRMT6 PRMT8 PRMT9 RNMT SETBP1
SETD1A SETD1B SETD2 SETD3 SETD4 SETD5 SETD6 SETDB2 SETMAR SIRT7 SMYD1 SMYD2 SMYD4 SMYD5 SPOUT1 TARBP1 TFB1M TFB2M THUMPD2 THUMPD3 TMT1B TP53BP1 TPMT TRMO TRMT1
TRMT10B TRMT10C TRMT112 TRMT1L TRMT2A TRMT2B TRMT5 TRMT61A TRMT61B TRMT9B TSLIG3B TYMS TYW2 TYW3 VCPKMT
